Organism: Homo sapiens
Source: DSigDB
Evidence: approved drug, PubChem bioassay activity

Targets (1):
- MTTP (microsomal triglyceride transfer protein): IC50 0.008 uM

Compound: Lomitapide
